Gene set: Pancreatic_Islets
Species: Homo sapiens
Database: Harmonizome dataset Roadmap Epigenomics Cell and Tissue Gene Expression Profiles
Set type: cell type or tissue
Association: gene-cell type or tissue associations by differential expression of gene across cell types and tissues
Measurement: gene expression by RNA-seq

High expression (845):
ERO1B FICD SEL1L KLHL42 HSPA1A GNAS ERLEC1 CRELD2 HSPA6 VWA7 RASGRF1 SRPRA ASB9 SEC11C ENTPD3 SLC33A1 HSPA1B ARL1 ZBED3 SYT7 SPATA2 RPH3AL TMEM63C SPCS1 ELAPOR1
CIROZ AMY1A SUSD4 TCTA PFKFB2 AMY2A PLPP5 AMY1C ANGEL1 TMEM59 SSR1 FNDC3A TMED10 CD99 DNAJB9 SCG5 STX1A PTPRN SCG2 EDARADD CEL CYB561 CRY2 RGS9 AMY2B
BAIAP3 GLIS3 FAM222A TCTN1 CLTRN PCSK1N MIA3 SURF4 SYVN1 BACE1 ALG5 RASD1 TPD52 CMTM8 SIPA1L3 ERP44 XBP1 TTC8 CACNA1A LMBRD1 MANSC1 CEP126 PAPPA2 HADH DAP
TSPAN13 ARFIP2 P4HTM RHOB PEMT NR1D1 OTULINL LYSMD2 RABL3 ABHD16A HM13 NSF TRIP11 COPG1 RIN2 SIK2 P2RY1 TMED6 TTC39A CCDC110 SEC31A OCIAD1 CABP7 FOXP4 ANAPC13
REEP5 PCDHB4 SLC29A4 SPCS2 RADX GOLPH3L FOS HSPH1 ABHD14A MAFB GOLGA5 SSR4 CREB3L2 SDK1 PIAS1 DXO PTPRN2 TRIQK MBD6 TXNDC15 NAPA NUCB2 FBXL5 DUSP1 B3GNT9
ATG13 AJM1 ARFGEF3 FXYD2 CPE ENPP2 FAM174B CTRL C1orf122 GHRL SEZ6L2 CACNA1D SPRYD3 HYOU1 CUZD1 EFCAB14 ATF3 SRP54 TMEM238 DNAJC3 SMPD1 B9D1 PREPL HSD17B13 YIPF6
FKBP11 ARFGAP3 SEC16A KLF10 TPST2 HSPA13 PLCB4 RGS16 EDEM2 GOLGB1 EGR1 GATM GFPT1 IDS RAB26 MOB1B ANKH SUCO F8A1 CHPF COG6 SLC4A4 ANKRD65 SLC2A13 LDLRAP1
TMEM17 FOSB SCFD1 FAM174A PTGDR2 PRRT3 ING2 MAP3K15 FKBP2 ADRA2A TMEM52 SERP1 RAB36 AHI1 PABIR1 DERL3 GOLM2 NAA20 RHBDD2 MPL ZNF10 C17orf100 TM9SF1 CTBS ABHD10
PAM SLCO2A1 PARD6A MINAR1 UNC79 OSBP SEC24D HERPUD1 TVP23B DNAJC12 PRDX4 ATP6V0B NAP1L5 ICA1 EXD2 HID1 ZNF189 CNIH2 UFL1 TBCC EIF2AK3 TMEM214 MFSD11 SEC61G NBEA
CMIP BACC1 GPR135 RNASEK BTBD3 KIAA0319 ST6GALNAC4 GNMT MEAF6 REPIN1 SLC25A53 TRIB1 TMED7 NPDC1 IER2 SPATA7 TESK1 HOMER2 PAPSS2 DAPL1 DNAAF2 AHCYL1 SLC22A17 SYP SLCO5A1
IQCK SPX BTBD8 ABHD2 BPNT2 CFAP20 NPTX2 QPCT MARCHF8 CDC42BPA MTUS2 STX5 PCLO RUSF1 CYP4V2 SERPINI1 PARM1 TENT5C KLF6 PDIA2 TCAF2 DISP2 DNAJB1 WFS1 NUDT9
MANF SH3YL1 SLC38A4 RPRD2 TMED2 SLC35B1 SIL1 TMED8 CCDC149 NEURL1 MINDY1 YIPF2 GCH1 RASA4 TMED3 VWA5A PELI3 UBA5 COG1 NISCH DZIP3 GRK3 HSPA5 FBXL15 ZDHHC2
SEC63 AMPD2 GDAP1 ZNF467 RAB11A PLAGL1 SLC9D1 NFASC NR4A1 SRPRB SDF2L1 SYN1 YIPF3 COG7 TBC1D30 EPHX1 RNF150 EDEM3 SLC38A10 SPTBN4 EMC10 USP2 PRRG2 SEC23B CACNA2D2
ATP6AP2 OCRL CCDC87 MAP1LC3B IRAK1BP1 SEC62 MYLK2 RASA4B C1GALT1C1 SLC7A8 CAMK2N2 MAPRE3 SLC25A14 PPP1R36 PARP9 PIGT CRELD1 IER3IP1 CUTA LARP1B ATP6AP1 PRAF2 ZKSCAN1 C17orf107 JUN
PCBD1 CPLX1 SLC25A22 HSP90B1 MRTFB LDOC1 UNC13A TMX4 BTG3 FAM167A BBLN CLCN3 DCDC2 HOOK1 SLC35G2 BTG2 THBD PER2 KCND3 TM9SF2 KCNJ15 SGSM1 FBRSL1 TMED7-TICAM2 ITFG1
CLCC1 GORASP2 FBXL16 KLF11 TEF GPR150 WASL PRUNE1 IRF2BP1 PRRT1 SERAC1 SPECC1L STX12 TICAM2 RAB3B MBNL2 ALG2 MYDGF CYP2U1 FTO SMAP1 RNF6 PLCH2 C15orf61 RUNDC3A
ENKD1 CEP15 FNDC3B PGAP4 PPP3CB LOXL4 SND1 KCNJ11 MAPK8IP2 CNPY2 UNC5A GLS2 CISD2 NDFIP1 CDC50A AFF1 C21orf58 IBTK MAGEH1 PRMT2IP DERL2 WDR17 SLC43A1 SAR1B BNIP3
RAB2A DEPP1 GNE ZDHHC1 IFRD1 CITED4 MXRA7 ATF7 HDLBP RAB3IP CXCL2 PGRMC2 ETNK2 GSTO2 SLC3A1 HAX1 BAG3 RGL3 TMEM163 ACVR1C CFAP184 SCAMP5 PIGA GOSR1 MKNK1
CLU CCDC186 KRTCAP2 PRUNE2 CPEB3 IFT70A CDIP1 GYG1 PTPN23 BEX1 STXBP5 UFC1 TMEM50B ELOA CCDC181 RIC8B LRRC24 TMEM208 SLC44A3 RAP1GAP2 ZFHX3 TMEM263 PURA LCN12 ABHD15
JUND NUCB1 ANXA9 ATP6V0A1 KIF3B MON2 APLP1 TP53INP1 NENF SLC12A5 LRP11 AMIGO3 ARL6 ARCN1 ZNRF2 RASGEF1A HEYL AKR7A3 APPL2 CITED2 CHRNB2 NCALD CPD MAGT1 KCNC3
PPM1E MANEAL SVIP ANXA4 ELL2 ANKRD23 LMBRD2 KLKB1 IMPA2 SLC25A34 CSRNP1 DNAJA1 CARMIL3 GMPPB DEMA1 SLC25A25 RFX1 MAP1LC3B2 CDC42EP4 RAPH1 ZNF580 SCOC ARHGAP44 SYT17 REPS2
NANOS1 GOLGA7B ANKRD39 DYNC1I1 CES4A TVP23C-CDRT4 PLPP1 COMMD9 HSD17B8 UNC50 SCN3B SNX19 GPRASP2 MAN1A2 MAPK8IP1 ADAMTSL4-AS1 ASPHD1 TMC4 PDXDC1 UBL3 JAZF1 OS9 THEM6 CERK ERN1
DLGAP3 CNOT4 ARHGAP1 THBS4 LGI3 FBXO16 RGS2 PDZK1 LEFTY1 SEC61A1 MAP9 MIA2 SLC45A3 PRXL2C ALCAM CPEB4 GCFC2 TXNDC11 ABCA3 ATP6V0E2 SGCE GBF1 PPM1L ABAT CREBL2
TOB1 TRAM1 HCFC2 SARDH AP3B2 MFSD6 ACP6 CHPF2 PLA2G12A COPB2 RAB11FIP1 SLC1A4 PSMF1 CHID1 SAMD11 COA3 BRPF3 OSCP1 BSN CDKN1C TOLLIP TTLL7 LIN7C ITM2B ARHGEF9
ZNF483 CYP20A1 TMEM236 SSR3 DCAF10 TOB2 KRT10 STXBP1 EBAG9 DNAAF4-CCPG1 ARHGAP12 MEIS1 PPP1R15A TSTD1 ANKEF1 GMPPA TEX261 NPM2 TMEM45A SLC26A4 CLSTN3 BHLHE41 BEX2 USP30 TMEM39A
MT1F UBQLN2 CERS6 RAB9B SEC61B UBXN4 PTPRJ ACBD3 FBXO21 PRKACB SOS2 WDR83OS ATP2A3 BTD FBXO31 SSX2IP CCNQ RTL5 TMEM179B BICC1 COBLL1 HPCA EEF1AKMT3 GLT8D1 DNAJC10
KCTD13 PARVB PLD3 TMEM205 SLC29A1 PCDHB5 PNMA2 TLR5 PJA2 ANKRD37 ARF1 GOLPH3 ICA1L ACVR1B CFAP36 RAPGEF4 GAS2 MED29 GPBAR1 RTN1 FANCF RHOBTB3 IQCN TSPAN7 DNALI1
KCTD14 ZNF41 ALB EEF1A2 AP3B1 AMACR COG3 TMEM25 ZMIZ1 SYBU GNAO1 EEIG1 TAGLN3 GIPR PNMT TFCP2L1 P4HB DEDD2 PNRC1 TPPP3 PDIA4 ALG14 GNAZ VAMP2 CYB5D1
HCN3 QDPR FAM149A ELAC1 FBXO9 STAM2 AMIGO1 IGSF22 TNFRSF11A TMEM258 ZC3H12A DNAJB4 SAMD12 EML6 PLEKHA6 UBE2J1 MAPK10 DMTN TMEM248 HMGN5 MAN1A1 AKAP9 ODR4 RWDD4 NDUFC2-KCTD14
MACO1 MAP7D2 TSPYL4 RAB33B CD320 TCEAL3 WDR7 MATCAP2 TMOD1 KLHL29 EPB41L1 NECAP1 TFEB SCD5 CHM ZNF652 PGM1 ATP9A GOLGA4 PIGP JAKMIP3 SERPING1 PDE3B SRCIN1 OSBPL2
NCOR2 IFT20 F8A2 PLPBP F8 FN3K RCAN3 RERE TOX RSPH1 RNF167 GAA TMEM59L CACNA1B MAGI2 PIGY SPTB NRCAM SCRN3 FAIM CHCHD5 CRYZ BICRAL JTB EMC2
ZNF585B ABCC9 MAP1LC3A ASB16 PYY PPDPF MINDY4 PLBD2 HDAC9 HSD17B12 ERFE PEX7 APBB1 YIPF5 COXFA4L3 CCDC163 DUSP8 PSEN2 NAXE C14orf132 BAAT CDRT4 ATOSA CREB3 SHROOM1
HECTD4 ELP4 CCDC24 ARSA RUSC1 APH1B NICOL1 C11orf71 SSR2 MUC1 CCDC13 COMTD1 SMIM14 ARHGDIG ZNF33B ATP5F1EP2 PGM3 TIAM1 GRSF1 SARM1 DAD1 VAMP4 AKAP11 PSMD6 DAGLA
SARAF SUSD1 CRACDL TIMM9 RWDD2A SLC30A5 F8A3 RANBP2 MZF1 PPL KCNMA1 SPRED3 ARRDC4 PCDHB3 NUAK2 NHLRC1 PDIA3 MAGEF1 ABCA5 GPAA1

Low expression (1005):
SMYD4, NUDT1, SH3BP5L, SLC19A1, TNFRSF13C, PHF5A, RNF215, RAB35, IBA57-DT, H3C14, SLC7A6OS, PROCA1, TWNK, UBE2I, NOM1, GMEB1, TRIM73, HAUS7, MEMO1, ZMYND19, NFATC2IP, NOP9, TIMM8A, INCA1, FAHD2A,
HK2, THOC5, PHF19, ARHGEF2, DNAJC17, REXO4, PSMC3IP, IQGAP3, POLE4, UBXN2A, CHTF18, EED, TRIM41, COLGALT1, ZBTB12, EXOSC2, TREX2, CLEC2D, EME1, NIBAN3, CPAP, LSM14B, PDCD7, RRP1, FANCA,
HEMK2, HINFP, NPM3, TEDC1, ZNF169, ZNF707, FASTKD4, RRP7A, ZNF696, LYSMD4, SLC16A3, BAX, TOMM40L, UHRF1, SETD4, ZDHHC18, CTNNBL1, MIGA2, ORC6, CHAF1A, C9orf40, UQCC6, MCM6, PIF1, SCLT1,
NRF1, FABP3, RCC1, SNX8, APH1A, CCR7, OGG1, PFDN6, SLC26A6, CDKN3, WDR4, DHFR, PDRG1, AARS2, E2F1, BRD9, TMEM81, ERICH1, CCHCR1, SEMA7A, DSN1, FANCE, HERC4, POLE, MIS18A,
CCDC51, PABIR3, E2F3, ENO3, PPM1F, AUNIP, MAD1L1, MYH15, ADAM11, TRMT44, COX6B2, CHEK2, ROBO3, MSL3, COL24A1, GPSM2, POLR1G, AMDHD2, DNAJC9, DCST2, ZNF101, DENND10, B3GNT4, DUS2, KIFC1,
CCNA2, UNKL, PMPCA, CENPM, U2AF2, PIMREG, GATD1, STEEP1, EXOSC3, DLST, HYCC1, SPOUT1, NTMT1, H4C11, STAG3L1, TRIM16, LMO4, GINS1, GINS4, ACOT9, OSBPL11, NDE1, VSIG10L, NUF2, UBE2E1,
EXO5, H4C12, ANLN, COL7A1, ZNF200, SMC6, RFLNB, KIF7, GATB, RAP2B, TCF19, CRLF3, CENPH, SLC16A1, IBA57, PDSS1, ERI1, CPSF4, KCTD5, AKT2, SPC24, LTB4R2, MYBL1, CENPL, MTTP,
TADA2A, CENPK, BIRC5, CEP55, OSBPL3, TRAIP, TRAF2, HAUS3, FIGNL1, CSTF2, WDR62, KATNA1, TPX2, SLC23A3, MCM4, BARD1, PIH1D1, TPCN2, STAG3L3, TICRR, H2BC9, SERHL2, TCEANC2, SLC30A3, XRCC3,
CENPF, GUCA1B, TRIM16L, CCNE2, PPP1R8, UXS1, IKBKG, NADSYN1, POLG, GTSE1, ITGB1BP2, ZNF557, AFG2B, POC1A, ARHGEF39, H3C12, TSSK6, GPR137C, FSD1, IGHMBP2, RASA3, TMEM44, DAZAP1, TOP3B, CCZ1B,
KLHL10, C5orf34, POLD1, TRIP13, SLF1, PRMT3, ZBTB3, HAPLN3, H3C15, TAF5L, C18orf54, CSTF2T, MGME1, TOP1MT, OPN3, MCM7, DQX1, ADA, CENPI, CDAN1, NUP85, CHFR, TOP3A, KIF20A, VHL,
GEMIN2, CTPS1, ZNF367, RELT, PRR5L, KNSTRN, CNOT6, CEP72, FBXW10B, ADO, CCDC77, MNMIP1, NUP107, ANP32A, CENPO, ZNF740, MIMS1, CD2BP2, PPFIA4, INCENP, LYAR, ATG16L1, KIF15, STAC3, RRP8,
MTPAP, CAMKK2, ESPL1, LETM1, RBSN, RCC2, MYL5, CPOX, FANCI, MAPKAP1, SPATA25, MECR, CCNE1, ICAM5, TONSL, EEIG2, SLX9, METTL6, CDC37, PRC1, PPP1R18, RBM19, TACC3, PLCB3, ZC3H18-DT,
DHX33, NCAPG2, MRGBP, CEP250, METTL22, HAUS6, LTO1, SHCBP1, HARS2, AOC2, ADARB1, ITGAE, PPAN, METTL3, SLC25A19, MCM5, PLEKHO2, METTL2B, H2AC17, PUDP, RMI2, HROB, CDC20, ARHGAP11B, RUVBL1,
EFTUD2, ERH, OIP5, KIF2C, ZNF300, LRFN4, SH3BP2, CCDC137, NEK2, C1orf174, FIBCD1, TAMM41, RFC4, PWP2, RGS10, KIF18B, CHML, TELO2, KIF14, RACGAP1, NDC80, H4C9, CDCA8, RAD54L, TOP2A,
MAD2L1, CBX3, DSCC1, WASH4P, RAD51, UTP6, RAD51AP1, RYK, C1orf52, DDIAS, GDPD3, FAM111B, LIN9, CCNF, ZFYVE19, CKAP2L, POLA2, ZMYM1, DGCR8, ACSF2, TIMM44, WRAP73, CCL27, CEP135, DBF4,
ATAD2, PSMG4, MCM2, UBE2C, GRIK1-AS2, HJURP, DONSON, SACK1D, SPDL1, FBF1, ZNF48, CHRNA10, ACAT2, NABP1, E2F7, NUP43, NAB2, MCM10, ACTR5, VRK1, DNAJC9-AS1, RPUSD4, HAUS2, LMNB2, BMP2K,
KMT5A, LDHA, DMC1, MEAK7, TCHP, ZNF274, CNIH4, KYAT1, BASP1, CDCA2, KIF22, STX6, VPS33B, CDCA5, PPIA, CCNB2, CHST6, TSLIG3B, CCDC18, L3MBTL3, ZNF311, MITD1, KNL1, SPAG5, GEMIN4,
NAP1L4, CENPE, CRYGS, CCDC71, CYB5B, CCDC136, TCOF1, NHEJ1, TAF8, TMCO6, GSDMB, CEP128, GNB1L, RPUSD2, PPAN-P2RY11, FIRRM, H2AC21, USP39, RGS12, KDM2B, GEMIN6, COPG2, PUS1, PLEKHO1, HTR7,
NCAPH, DEPDC1B, RCCD1, RPP30, GRB2, MORC2, RHOF, SGO2, HOMER3, CCDC43, AKNA, TCFL5, MROH6, POLR2D, ALKBH2, CENPU, GNRH1, COPS7B, ZKSCAN4, NUSAP1, ADAMTS14, PTTG1, RNF121, ASF1B, FANCB,
RUMY1, DGKD, DEPDC1, TROAP, ZNHIT6, BANP, CDK2, RGS20, HMGB2, CLPX, LMNB1, EZH2, ENTR1, RFXANK, FAM111A, SLC25A37, PNCK, FAM216A, PHF20, TEDC2, NASP, PIP4K2A, MTMR14, C1orf167, DNAH10,
KIF20B, C12orf43, BCL2L2-PABPN1, STK38, PGAM5, TBC1D3, MTRFR, RHEBL1, GSDME, LSM11, AURKB, SPOCD1, CENPW, SNX32, HAUS8, ITGA2B, DNAH17, LRIF1, BLM, KDM5C, ZDHHC3, POLQ, JPT1, CDCA3, ERCC6L,
CHSY1, NHLRC4, RRM2, ATAD2B, DTYMK, EIF4E2, HK1, ATP11C, COX18, PIK3CD, H2AC11, PGBD1, FTSJ3, TTC31, ETV3, GRK6, BID, GTPBP4, LIMD2, FLOT2, CEP78, STARD9, GEN1, PPP2R5D, FAHD2B,
CDYL, KIF11, EXOSC8, SHMT1, POLN, SMC2, C2orf68, RUMY4, ENGASE, PYGL, FOXM1, C1QTNF12, POC1B, E2F8, ZNF530, RBL1, PFAS, QTGAL, ADAM12, C1orf159, CDC45, COL11A2, AURKA, TIPE1, TNFRSF8,
RFC5, CMTM3, POP1, PCGF3, TMPRSS5, PLCG1, FER1L6, CCDC154, HGFAC, CCDC144A, RNF168, NEMP1, ALYREF, CDCA4, TUBGCP3, LRRC3, PRDM15, GPATCH3, WDR82, DCLRE1B, FADD, HMMR, PLCXD1, TRNAU1AP, LIN52,
DHX37, HASPIN, TTK, PARD6G, UBASH3B, CENPP, TMEM79, FANCD2, BUB1, PAAF1, RAD18, TYMS, DDX39A, BAZ1A, ADAM19, AHRR, DLGAP5, MEI1, PKMYT1, SLC5A3, ZNF77, PANK2, DOK3, SNN, PHOSPHO1,
BTN2A2, XRCC2, PRR5, NEU3, SDHC, PSME3IP1, TTF2, ATRIP, SPACDR, RTL10, ANKRD27, PLK4, ESS2, PAXIP1, CYSRT1, ENTPD5, KCNE5, TMEFF1, PHF7, PAQR3, TIMM50, RFC2, AMER1, ORC1, STAR,
NKIRAS2, METTL17, GTF2H2, NCBP2, MYO9B, KNTC1, CASP3, TAF5, ADAM17, EXO1, MSH4, NCAPG, USF1, IL9R, TRMT1, WDR70, SEPTIN9, SMYD3, E2F2, METTL8, DBF4B, ASPM, ANKDD1A, CEP152, RALY,
METAP1, ATXN7L3, CDK1, ATXN3, ELMOD3, BRME1, ATP6AP1L, PLK1, PPIH, WDR27, WDHD1, HIF1AN, CCZ1, DYNLT2, KCNMB4, DHX38, TRAFD1, USP32, RAB34, POLR1H, MTPN, SOHLH2, CDK17, DDX11, UBAC2,
SLC37A2, ZNF286A, CBR3, MPZ, BCL2L12, TCF3, PABPN1, TTL, MTA2, TOR1B, SENP5, BEAN1, TRABD2A, WRAP53, BATF3, NOP16, GPC2, PPP4C, SAE1, SKA3, DESI2, AMZ1, ZDHHC7, ZWINT, BAG4,
UBQLN4, MSANTD3-TMEFF1, CDK5RAP2, SLC35B4, SNRNP48, HNRNPK, RMDN3, FCF1, SUV39H1, AXIN1, TMPO, LRWD1, PINX1, VASH2, HPDL, NSD2, ZNF674, BRIP1, METTL21A, LZTS2, APTX, MUTYH, ATAD3B, NEIL3, WDR76,
MIIP, TMEM237, OPRL1, ZBTB35, STRN, MOSPD1, CAPZA1, PLXNA1, NBPF14, CORO1C, OTUD6B, FN3KRP, EHMT1, ADAMTS15, ZNF701, RAF1, TSSK3, CHMP7, PGS1, ZDHHC16, NARF, NDUFAF7, MCM8, C10orf55, COL4A6,
ZNF114, ZWILCH, GTF3C5, CACTIN, NEK3, TTC9C, CNEP1R1, BAP1, CIP2A, CLSPN, PLAC8L1, GCNA, INKA1, SH2D5, SASS6, MRM2, MVB12B, CCDC81, SRSF1, FZD2, CENPN, GAR1, RCC1L, MED18, ATG12,
LYSMD1, HAUS5, FAM149B1, NFATC3, LMAN1L, KIF18A, SIRAL1, FAAP24, SLC10A4, FAR2, CDC25A, KIF23, DCPS, DIPK1A, SHBG, SEMA4C, ADAM20, SMU1, PDE6G, ZAP70, ABCD4, LRRC57, ACSBG1, MALSU1, PPARGC1B,
PARPBP, TARBP2, ELP3, RNASEH2A, SERINC4, ADCK5, MRE11, LIMD1, MIX23, PLCD3, PRR11, FSAF1, QKI, MED28, YBX1, ANKRD61, DNA2, NETO2, FST, SEC23A, CCNB1, PNPLA3, MELK, BRICD5, MVB12A,
DNAAF10, FGF2, CDC25C, TRIM35, CCNA1, DDX51, PPP1R3G, GRIK4, EXOSC7, FAM78A, SAAL1, METTL2A, KCNAB3, TRPV1, SMC4, QRICH2, PRRT4, INTS11, TNFRSF10B, COMMD2, PFKFB3, SNRPA1, PCLAF, NFE2, P2RY11,
LAS1L, INE1, ZNF830, TRIM65, MICA, MUS81, KCNIP2, PREP, KNOP1, FAM131B, NUP93, NEDD4, TFB1M, FBL, RNASEH1, TRIM21, BLOC1S4, EFCAB11, BUB1B, RBM28, GJC2, DRP2, SYCP3, RAP2A, KIAA0930,
CTSC, CNOT9, MYB, APBA2, MTBP, BOLA2, SF3A3, GPANK1, SNRPD2, SUV39H2, QARS, ATAD5, GTPBP2, FOXH1, DND1, HIC2, TDP1, AP4E1, ZNF738, SFR1, COQ5, ARHGAP11A, KEL, AMMECR1L, LRP4,
ACER3, PARG, TBC1D7, ORAI1, DIAPH3, PEX11G, MKI67, BRF1, NOD1, STAMBP, NTAN1, S1PR2, PKD1L1, LRR1, DUS4L, UBAC1, YBX2, GNB4, RUMY2, G2E3, TTI2, ZCCHC9, PSRC1, ZNF786, UBE2G2,
CDCA7L, PBK, SYNPO2L, FXYD7, H3C10, DCAF4, NEMP2, KIF4A, BCL11B, KLHL17, SLC16A4, MATN1, SS18L1, RAD1, ZFP69, ZSWIM3, NOC2L, TK1, PAQR4, TRMT10A, HDAC7, CKS2, WDR77, CACTIN-AS1, KCTD15,
MFN2, DNMT1, BRCA2, GALE, OBI1, STAG3L2, DPP3, SLC9A5, NPAS1, THBS3, NUBPL, WDR1, EXOSC9, CYP2D6, SUGCT, DLK2, RPIA, OXNAD1, CORO6, CLP1, ANKLE1, ADORA2B, DHODH, SEMA6C, ZSCAN29,
PDCD11, RBM38, MTAP, CAVIN4, ADIPOR2
